Organism: Macaca mulatta
Source: Gene Ontology annotations
Aspect: biological process
Evidence codes: IBA biological aspect of ancestor; IEA electronic annotation

Genes annotated directly (2):
- TENT4B (terminal nucleotidyltransferase 4B): involved in, IBA
- TENT4A (terminal nucleotidyltransferase 4A): involved in, IBA

Genes annotated directly: involved in, IEA (8):
- LIN28B (lin-28 homolog B)
- MTPAP (mitochondrial poly(A) polymerase)
- PAPOLA (poly(A) polymerase alpha)
- PAPOLG (poly(A) polymerase gamma)
- TENT2 (terminal nucleotidyltransferase 2)
- TUT1 (terminal uridylyl transferase 1, U6 snRNA-specific)
- TUT4 (terminal uridylyl transferase 4)
- TUT7 (terminal uridylyl transferase 7)

Further genes annotated to more specific terms (79):
- A0A5F7ZBM1
- A0A5F7ZIA4
- ANGEL1 (angel homolog 1)
- ANGEL2 (angel homolog 2)
- CDC73 (cell division cycle 73)
- CLP1 (cleavage factor polyribonucleotide kinase subunit 1)
- CPSF1 (cleavage and polyadenylation specific factor 1)
- CPSF2 (cleavage and polyadenylation specific factor 2)
- CPSF3 (cleavage and polyadenylation specific factor 3)
- CPSF4 (cleavage and polyadenylation specific factor 4)
- CPSF4L (cleavage and polyadenylation specific factor 4 like)
- CPSF6 (cleavage and polyadenylation specific factor 6)
- CPSF7 (cleavage and polyadenylation specific factor 7)
- CSTF1 (cleavage stimulation factor subunit 1)
- CSTF2 (cleavage stimulation factor subunit 2)
- CSTF2T (cleavage stimulation factor subunit 2 tau variant)
- CSTF3 (cleavage stimulation factor subunit 3)
- DKC1 (dyskerin pseudouridine synthase 1)
- ELAC1 (elaC ribonuclease Z 1)
- ELAC2 (elaC ribonuclease Z 2)
- ERH (ERH mRNA splicing and mitosis factor)
- ERI1 (exoribonuclease 1)
- ERI2 (ERI1 exoribonuclease family member 2)
- ERI3 (ERI1 exoribonuclease family member 3)
- EXOSC1 (exosome component 1)
- EXOSC10 (exosome component 10)
- EXOSC2 (exosome component 2)
- EXOSC3 (exosome component 3)
- EXOSC4 (exosome component 4)
- EXOSC5 (exosome component 5)
- EXOSC7 (exosome component 7)
- EXOSC8 (exosome component 8)
- EXOSC9 (exosome component 9)
- FBL (fibrillarin)
- FBLL1 (fibrillarin like 1)
- HSD17B10 (hydroxysteroid 17-beta dehydrogenase 10)
- INTS1 (integrator complex subunit 1)
- INTS11 (integrator complex subunit 11)
- INTS12 (integrator complex subunit 12)
- INTS14 (integrator complex subunit 14)
- INTS2 (integrator complex subunit 2)
- INTS4 (integrator complex subunit 4)
- INTS5 (integrator complex subunit 5)
- INTS6 (integrator complex subunit 6)
- INTS6L (integrator complex subunit 6 like)
- INTS7 (integrator complex subunit 7)
- INTS8 (integrator complex subunit 8)
- INTS9 (integrator complex subunit 9)
- LARP7 (La ribonucleoprotein 7, transcriptional regulator)
- LEO1 (RNA polymerase-associated protein LEO1)
- LOC693756 (RNA polymerase II subunit A C-terminal domain phosphatase SSU72 like protein 2)
- LOC718712
- LSM10 (LSM10, U7 small nuclear RNA associated)
- LSM11 (LSM11, U7 small nuclear RNA associated)
- MBLAC1 (metallo-beta-lactamase domain containing 1)
- NUDT21 (nudix hydrolase 21)
- PAF1 (PAF1 homolog, Paf1/RNA polymerase II complex component)
- PARN (poly(A)-specific ribonuclease)
- PCF11 (PCF11 cleavage and polyadenylation factor subunit)
- PNLDC1 (PARN like ribonuclease domain containing exonuclease 1)
- PNPT1 (polyribonucleotide nucleotidyltransferase 1)
- REXO1 (RNA exonuclease 1 homolog)
- REXO5 (RNA exonuclease 5)
- RPRD1A (regulation of nuclear pre-mRNA domain containing 1A)
- RPRD1B (regulation of nuclear pre-mRNA domain containing 1B)
- RPRD2 (regulation of nuclear pre-mRNA domain containing 2)
- RPS21 (ribosomal protein S21)
- SAGE1 (sarcoma antigen 1)
- SLBP (stem-loop histone mRNA binding protein)
- SSU72 (SSU72 homolog, RNA polymerase II CTD phosphatase)
- SUPV3L1 (Suv3 like RNA helicase)
- SYMPK (symplekin scaffold protein)
- TOE1 (target of EGR1, exonuclease)
- TRMT10C (tRNA methyltransferase 10C, mitochondrial RNase P subunit)
- TRNT1 (tRNA nucleotidyl transferase 1)
- USB1 (U6 snRNA biogenesis phosphodiesterase 1)
- WDR33 (WD repeat domain 33)
- ZCCHC8 (zinc finger CCHC-type containing 8)
- ZNF473 (zinc finger protein 473)

GO term: RNA 3'-end processing
Any process involved in forming the mature 3' end of an RNA molecule.
Identifier: GO:0031123
Synonyms: RNA 3' end processing
Parent terms: is a RNA processing
Child terms with annotated genes: mitochondrial RNA 3'-end processing (9); mRNA 3'-end processing (38); rRNA 3'-end processing (14); sno(s)RNA 3'-end processing (10); snRNA 3'-end processing (23); tRNA 3'-end processing (6); regulatory ncRNA 3'-end processing (3); co-transcriptional RNA 3'-end processing, cleavage and polyadenylation pathway (12)
